Organism: Homo sapiens
Source: Gene Ontology annotations
Aspect: molecular function
Evidence codes: IEA electronic annotation; ISS sequence or structural similarity

Genes annotated directly (2):
- ADH5 (alcohol dehydrogenase 5 (class III), chi polypeptide): enables, ISS; IEA
- AKR1A1 (aldo-keto reductase family 1 member A1): enables, IEA

GO term: S-nitrosoglutathione reductase (NADH) activity
Catalysis of the reaction: S-nitrosoglutathione + NADH + H+ = S-(hydroxysulfenamide)glutathione + NAD+.
Identifier: GO:0080007
Parent terms: is a oxidoreductase activity, acting on the CH-OH group of donors, NAD or NADP as acceptor
